Gene list: stress incontinence, female
Species: Homo sapiens
Database: Enrichr library PheWeb 2019
Set type: genes mapped to variants associated with a trait
Resource: http://pheweb.sph.umich.edu/

Genes (28):
- SPATA8 (spermatogenesis associated 8)
- NOLC1 (nucleolar and coiled-body phosphoprotein 1)
- CNTN4 (contactin 4)
- TFEC (transcription factor EC)
- KCNJ16 (potassium inwardly rectifying channel subfamily J member 16)
- LAMA2 (laminin subunit alpha 2)
- ZPLD1 (zona pellucida like domain containing 1)
- LDB1 (LIM domain binding 1)
- TECRL (trans-2,3-enoyl-CoA reductase like)
- LY9 (lymphocyte antigen 9)
- ELOVL3 (ELOVL fatty acid elongase 3)
- FBLN1 (fibulin 1)
- CUEDC2 (CUE domain containing 2)
- FHL2 (four and a half LIM domains 2)
- AKR1D1 (aldo-keto reductase family 1 member D1)
- PPRC1 (PPARG related coactivator 1)
- GBF1 (golgi brefeldin A resistant guanine nucleotide exchange factor 1)
- HPS6 (HPS6 biogenesis of lysosomal organelles complex 2 subunit 3)
- PRR25 (proline rich 25)
- TAFA5 (TAFA chemokine like family member 5)
- IGSF11 (immunoglobulin superfamily member 11)
- TRANK1 (tetratricopeptide repeat and ankyrin repeat containing 1)
- CNTN6 (contactin 6)
- CEP112 (centrosomal protein 112)
- RBM47 (RNA binding motif protein 47)
- ETS1 (ETS proto-oncogene 1, transcription factor)
- CTPS2 (CTP synthase 2)
- ADAMTS5 (ADAM metallopeptidase with thrombospondin type 1 motif 5)
